GO term: T-tubule
Species: Homo sapiens
Database: Gene Ontology annotations
Description: Invagination of the plasma membrane of a muscle cell that extends inward from the cell surface around each myofibril. The ends of T-tubules make contact with the sarcoplasmic reticulum membrane.
Identifier: GO:0030315
Synonyms: transverse tubule
Parent terms: is a cellular anatomical structure; part of sarcolemma
Child terms with annotated genes: L-type voltage-gated calcium channel complex (14)
Aspect: cellular component
Evidence codes: IBA biological aspect of ancestor; IDA direct assay; IEA electronic annotation; IGI genetic interaction; IMP mutant phenotype; ISS sequence or structural similarity; NAS non-traceable author statement; TAS traceable author statement

Genes annotated directly (31):
- AKAP6 (A-kinase anchoring protein 6): located in, ISS (part of regular ventricular cardiac myocyte) PMID:9679148
- CACNB1 (calcium voltage-gated channel auxiliary subunit beta 1): located in, NAS PMID:27273705
- KCNJ11 (potassium inwardly rectifying channel subfamily J member 11): located in, ISS (part of cardiac muscle cell); IEA
- CACNB3 (calcium voltage-gated channel auxiliary subunit beta 3): located in, NAS PMID:27273705; IEA
- SCN5A (sodium voltage-gated channel alpha subunit 5): located in, IDA PMID:15579534; IEA
- ATP1B1 (ATPase Na+/K+ transporting subunit beta 1): located in, IGI with ATP1A1, ATP1A2 (part of cardiac muscle cell) PMID:19751721
- RTN2 (reticulon 2): located in, IEA | part of, ISS
- CACNA2D3 (calcium voltage-gated channel auxiliary subunit alpha2delta 3): located in, NAS PMID:27273705
- CACNA2D1 (calcium voltage-gated channel auxiliary subunit alpha2delta 1): located in, NAS PMID:27273705; IEA
- BIN1 (bridging integrator 1): located in, ISS (part of cardiac muscle cell); ISS; IEA
- SLC8A1 (solute carrier family 8 member A1): is active in, IBA | located in, TAS PMID:17614935; ISS (part of regular ventricular cardiac myocyte)
- STBD1 (starch binding domain 1): located in, IDA PMID:9794794; IEA
- SCN2B (sodium voltage-gated channel beta subunit 2): is active in, IEA
- ANK2 (ankyrin 2): located in, ISS (part of cardiac muscle cell; part of cardiac ventricle); IEA
- DYSF (dysferlin): located in, IDA (part of skeletal muscle tissue) PMID:17185750; IEA
- CACNA2D2 (calcium voltage-gated channel auxiliary subunit alpha2delta 2): located in, NAS PMID:27273705
- CAPN3 (calpain 3): located in, ISS
- CACNG1 (calcium voltage-gated channel auxiliary subunit gamma 1): located in, NAS PMID:27273705; ISS
- ATP1A1 (ATPase Na+/K+ transporting subunit alpha 1): located in, IGI with ATP1B1 (part of cardiac muscle cell) PMID:19751721; IEA
- CACNB4 (calcium voltage-gated channel auxiliary subunit beta 4): located in, NAS PMID:27273705
- AHNAK2 (AHNAK nucleoprotein 2): located in, NAS (part of skeletal muscle tissue) PMID:17185750
- CACNA2D4 (calcium voltage-gated channel auxiliary subunit alpha2delta 4): located in, NAS PMID:27273705
- SCN1B (sodium voltage-gated channel beta subunit 1): located in, ISS (part of cardiac muscle cell); IEA
- CACNB2 (calcium voltage-gated channel auxiliary subunit beta 2): located in, NAS PMID:27273705; IEA
- SRI (sorcin): located in, TAS PMID:17699613
- AHNAK (AHNAK nucleoprotein): located in, NAS (part of skeletal muscle tissue) PMID:17185750
- ATP1A2 (ATPase Na+/K+ transporting subunit alpha 2): located in, IGI with ATP1B1 (part of cardiac muscle cell) PMID:19751721; IEA
- NOS1AP (nitric oxide synthase 1 adaptor protein): colocalizes with, IEA; ISS (part of cardiac muscle cell) PMID:24665357
- ATP2B4 (ATPase plasma membrane Ca2+ transporting 4): located in, IDA (part of cardiac muscle cell) PMID:19287093; IEA
- CACNA1S (calcium voltage-gated channel subunit alpha1 S): located in, IDA PMID:17204937; NAS PMID:27273705; IMP PMID:28012042; IEA
- ANK3 (ankyrin 3): located in, ISS (part of cardiac muscle cell); IEA

Genes annotated directly: located in, ISS; IEA (5):
FXYD1, KCNJ12, CAV3, SLC30A1, KCNJ2

Genes annotated directly: located in, IEA (16):
SCN1A, CACNA1C, CASQ1, REM1, SLC2A4, NOS1, CLCN1, OPRK1, RDX, KCNJ3, CACNA1D, PPP3CB, STAC, RYR1, SLC9A1, STAC3

Complexes and other annotated entities (16):
- Cav1.1 voltage-gated calcium channel complex, CACNA2D1-CACNB1-CACNG1 variant: located in, NAS PMID:27273705
- Cav1.1 voltage-gated calcium channel complex, CACNA2D1-CACNB2-CACNG1 variant: located in, NAS PMID:27273705
- Cav1.1 voltage-gated calcium channel complex, CACNA2D1-CACNB3-CACNG1 variant: located in, NAS PMID:27273705
- Cav1.1 voltage-gated calcium channel complex, CACNA2D1-CACNB4-CACNG1 variant: located in, NAS PMID:27273705
- Cav1.1 voltage-gated calcium channel complex, CACNA2D2-CACNB1-CACNG1 variant: located in, NAS PMID:27273705
- Cav1.1 voltage-gated calcium channel complex, CACNA2D2-CACNB2-CACNG1 variant: located in, NAS PMID:27273705
- Cav1.1 voltage-gated calcium channel complex, CACNA2D2-CACNB3-CACNG1 variant: located in, NAS PMID:27273705
- Cav1.1 voltage-gated calcium channel complex, CACNA2D2-CACNB4-CACNG1 variant: located in, NAS PMID:27273705
- Cav1.1 voltage-gated calcium channel complex, CACNA2D3-CACNB1-CACNG1 variant: located in, NAS PMID:27273705
- Cav1.1 voltage-gated calcium channel complex, CACNA2D3-CACNB2-CACNG1 variant: located in, NAS PMID:27273705
- Cav1.1 voltage-gated calcium channel complex, CACNA2D3-CACNB3-CACNG1 variant: located in, NAS PMID:27273705
- Cav1.1 voltage-gated calcium channel complex, CACNA2D3-CACNB4-CACNG1 variant: located in, NAS PMID:27273705
- Cav1.1 voltage-gated calcium channel complex, CACNA2D4-CACNB1-CACNG1 variant: located in, NAS PMID:27273705
- Cav1.1 voltage-gated calcium channel complex, CACNA2D4-CACNB2-CACNG1 variant: located in, NAS PMID:27273705
- Cav1.1 voltage-gated calcium channel complex, CACNA2D4-CACNB3-CACNG1 variant: located in, NAS PMID:27273705
- Cav1.1 voltage-gated calcium channel complex, CACNA2D4-CACNB4-CACNG1 variant: located in, NAS PMID:27273705

Further genes annotated to more specific terms (4):
CACNG4, CACNG6, CACNG7, CACNG8
